Set: TG(18:1(11Z)/20:4(8Z,11Z,14Z,17Z)/18:2(9Z,12Z))
Species: Homo sapiens
Database: Harmonizome dataset HMDB Metabolites of Enzymes
Link: http://www.hmdb.ca/metabolites/HMDB49603
Set type: metabolite
Association: protein-metabolite associations by manual literature curation
Measurement: association by literature curation

Genes (34):
- APOA1 (apolipoprotein A1)
- APOA4 (apolipoprotein A4)
- APOA5 (apolipoprotein A5)
- APOB (apolipoprotein B)
- APOC3 (apolipoprotein C3)
- APOE (apolipoprotein E)
- CD36 (CD36 molecule (CD36 blood group))
- CEL (carboxyl ester lipase)
- CES1 (carboxylesterase 1)
- CETP (cholesteryl ester transfer protein)
- CPT1A (carnitine palmitoyltransferase 1A)
- CPT1B (carnitine palmitoyltransferase 1B)
- CPT2 (carnitine palmitoyltransferase 2)
- DGAT1 (diacylglycerol O-acyltransferase 1)
- DGAT2 (diacylglycerol O-acyltransferase 2)
- LIPA (lipase A, lysosomal acid type)
- LIPC (lipase C, hepatic type)
- LIPE (lipase E, hormone sensitive type)
- LIPF (lipase F, gastric type)
- LIPG (lipase G, endothelial type)
- LPL (lipoprotein lipase)
- MGLL (monoglyceride lipase)
- MOGAT1 (monoacylglycerol O-acyltransferase 1)
- MOGAT2 (monoacylglycerol O-acyltransferase 2)
- MOGAT3 (monoacylglycerol O-acyltransferase 3)
- MTTP (microsomal triglyceride transfer protein)
- P4HB (prolyl 4-hydroxylase subunit beta)
- PLB1 (phospholipase B1)
- PNLIP (pancreatic lipase)
- PNLIPRP1 (pancreatic lipase related protein 1)
- PNLIPRP2 (pancreatic lipase related protein 2 (gene/pseudogene))
- PNPLA3 (patatin like domain 3, 1-acylglycerol-3-phosphate O-acyltransferase)
- PNPLA4 (patatin like domain 4, phospholipase and triacylglycerol lipase)
- SLC27A1 (solute carrier family 27 member 1)
